nitric oxide-cGMP-mediated signaling
Danio rerio, Gene Ontology annotations

An intracellular signaling cassette in which the signal is passed on within the cell by nitric oxide (NO) activating soluble guanylyl cyclase (sGC). Includes synthesis of nitric oxide, guanylyl cyclase activity, and downstream effectors that further transmit the signal within the cell following activation by cGMP.

Identifier: GO:0038060
Synonyms: canonical nitric oxide signaling; classical nitric oxide signaling; nitric oxide-cGMP-mediated signal transduction; nitric oxide-cGMP-mediated signaling pathway; nitric oxide-cGMP-mediated signalling pathway; NO-cGMP signaling pathway
Parent terms: is a intracellular signaling cassette
Aspect: biological process
Evidence codes: IBA biological aspect of ancestor; IMP mutant phenotype

Genes annotated directly (1):
- nos1 (nitric oxide synthase 1 (neuronal)): acts upstream of or within, IMP PMID:19450519; IMP PMID:28951000 | involved in, IBA
